# retromer, tubulation complex

Organism: Danio rerio
Source: Gene Ontology annotations
Aspect: cellular component
Evidence codes: IBA biological aspect of ancestor

The dimeric subcomplex of the retromer, believed to be peripherally associated with the membrane. This dimeric complex is responsible for remodeling endosomal membranes to form a tube-structure to which cargo molecules are selected for recycling. The budding yeast complex comprises Vps5p and Vps17p, and may contain multiple copies of a Vps5p/Vps17p dimer. The mammalian complex contains SNX1 or SNX2 dimerized with SNX5 or SNX6.

Genes annotated directly (1):
- snx1a (sorting nexin 1a): part of, IBA

Identifier: GO:0030905
Synonyms: heterodimeric membrane-deforming retromer subcomplex; retromer complex, outer shell; SNX-BAR dimer
Parent terms: is a membrane protein complex; part of retromer complex
